# CHRYSOPHANOL

Organism: Homo sapiens
Source: Probes & Drugs

Targets (13):
- MAPK1 (mitogen-activated protein kinase 1): biochemical pActivity 5.5
- CYP3A4 (cytochrome P450 family 3 subfamily A member 4): biochemical pActivity 4.6
- MEN1 (menin 1): biochemical pActivity 4.4
- KDM4E (lysine demethylase 4E): biochemical pActivity 4.6
- ELANE (elastase, neutrophil expressed): biochemical pActivity 4.75
- PTGS2 (prostaglandin-endoperoxide synthase 2): biochemical pActivity 4.44
- MAPT (microtubule associated protein tau): biochemical pActivity 5.55
- RECQL (RecQ like helicase): biochemical pActivity 5.15
- TSHR (thyroid stimulating hormone receptor): biochemical pActivity 4.8
- PTGS1 (prostaglandin-endoperoxide synthase 1): biochemical pActivity 4.33
- ALDH1A1 (aldehyde dehydrogenase 1 family member A1): biochemical pActivity 4.9
- TDP1 (tyrosyl-DNA phosphodiesterase 1): biochemical pActivity 4.7
- KMT2A (lysine methyltransferase 2A): biochemical pActivity 4.4
